microRNA set: LIG3
Species: Homo sapiens
Database: miEAA, miRTarBase mature

microRNAs (2):
- hsa-miR-30a-5p
- hsa-miR-149-5p
